Organism: Homo sapiens
Source: ChEA3 tissue library, retina
Content: genes co-expressed with the factor in samples of this tissue

Co-expressed genes (300):
RP5-1012F16.2 MAGEB3 HMGN2P31 CTD-2085J24.5 KB-1572G7.4 OR13Z2P AZGP1P1 RP11-513D4.1 GRPEL2P3 NPM1P51 CTB-23I7.3 OR2M1P BX682235.1 VN1R79P OR7E23P OR2V2 USP17L18 OR5AN1 TRGJP1 OR4A21P RPL21P66 RP11-432M8.20 TSPAN16 RP11-762J3.1 RNASE12
OR5H7P KRT18P35 CTD-3093B17.2 RP11-370P15.1 IGKV3-25 CES1P2 FAM197Y1P OR5H2 CDY20P NUTF2P8 AC018880.1 USP9YP6 AC007967.4 HLA-DQB3 IGHVII-49-1 RP11-272G22.1 VN1R40P RP11-622A1.1 RP11-109F19.1 SPANXN5 CTB-83J4.3 RP3-378P9.1 RP11-453O22.1 AC011233.2 RP11-397K18.1
RP11-366M4.18 AE000659.41 RP11-101B14.4 AC005626.3 IGHVIII-26-1 RP11-19P22.6 GU182343.1 MTCO2P32 SIGLEC21P AC092570.4 RP11-137D19.1 OR7E163P RP11-529G21.3 TRAV4 OR1A1 PRELID3BP2 RP11-793H4.1 LILRP2 OR1X5P RP11-651H2.1 MRPS36P5 PUDPP1 RNF19BPX RP11-585K6.2 FAM166AP9
XAGE1A RP11-436P7.1 RP11-42L13.3 U82671.8 OR2AS2P HNRNPA1P51 AL591704.9 RP11-275N1.3 RP5-859I17.3 MAS1LP2 RP5-1024G6.9 S100A12 NOTCH2P1 MTCO2P23 MTND3P24 OR1I1 RP11-294C11.7 AP000351.4 KRTAP19-9P SSX14P CTA-125H2.3 RP11-325L12.3 ZACNP1 OR6C5P RP13-644M16.4
CDY14P CDY23P RPIAP1 TRAV35 RP11-536C10.19 DNAJA1P1 OR1X1P FANCD2P2 FGF6 HMGB1P38 RP3-377O6.2 OR8B3 OSBPL9P1 EIF4A2P5 MTND3P12 MTND1P30 RPL12P36 OR2J3 OR13D2P RP11-245G13.1 RFPL4AP6 AC009263.2 HMGB1P18 RP11-193H5.9 RP11-115A15.4
RP3-491M17.1 DEFB136 CLUHP11 ATP5MGP5 APOOP2 AC093084.1 RP5-884C9.3 RAC1P3 RP11-512N21.1 NDUFB4P7 RP11-641A6.5 CTA-313A17.5 RAB11AP2 MTCO2P33 FXNP1 BPIFB2 RP11-670N15.2 TNP1 OR4R3P RP11-375N9.2 PRG3 RFPL4AP7 SASH3 AC098817.5 TRAV10
AC092638.2 OR7E37P OR2W5 RP11-359H3.4 AC012075.1 TRBV7-6 RPL12P46 RP11-74M13.5 RP11-332E19.1 OR2AH1P OR5M12P RP11-241N4.2 KRT84 TMCC1P1 RP11-552J9.11 SDR42E1P4 RP1-128M12.3 OR4A6P MTCO1P54 BPIFA2 CTD-3073N11.5 AC018892.8 RP11-603B13.1 RP11-360A9.3 RP11-80F22.16
AC008984.7 IGLVVI-25-1 CTD-2593A12.3 SPATA16 AK6P1 DDX43P2 SAP18P1 OR5K4 CLECL1 GP9 OR13C5 MEP1AP4 SLC6A21P TOMM22P1 SLC35G4 UGT2B25P ABCB10P1 RP11-1267H10.4 RP13-77O11.12 IFNA4 DPPA3P3 RPL7L1P3 RP1-272E8.2 GOLGA6L11P OR6R1P
OR2L2 OR7E87P RP4-612B18.3 AC005014.5 TACC1P1 TXNP5 RP11-513D4.3 QTRT1P1 IFNL1 RP11-692E14.1 OR8H3 CALR4P TREML4 RP11-812E19.5 RP3-340H11.2 RPS29P28 OR52A5 TRBV5-2 TULP3P1 AC009500.2 IL9RP2 OR5BA1P SNURFL RP11-578F21.6 RP11-419L20.2
TAS2R41 GEMIN2P1 RP11-344G13.2 RP11-25C15.1 KRTAP25-1 IGKV3D-11 RP5-972B16.2 RAC1P6 RP11-200A13.1 SLC67A1-AS HNF4GP1 RP11-74M13.6 CENPUP2 RP11-184I16.3 CPN1 MTND6P33 AF003529.2 LARP7P1 OR10AB1P RP11-432M8.1 RP11-302F12.4 CTSLP8 RP11-187E13.3 NDUFB4P11 ZNF683
MED15P7 RP4-666O22.3 RP11-267C16.2 PRSS3P1 CTD-2200P10.3 AP000648.3 OR8U3 IGKV3OR22-2 OR2AS1P ACCSL KRTAP20-2 RP11-638D14.1 RP11-522B15.6 WBP1LP1 TRAJ58 RP11-313I2.6 OR10J6P PPBP DEFB121 OR9S24P SNRPCP3 AC011999.1 AC092106.2 H2BC1 EEF1GP4
TPM3P2 BMX IGKV2OR2-1 RP11-744K17.8 GAS2L2 RP11-356M17.1 OR11H6 RP11-497J7.4 AQP2 OR2T29 OR10V1 PDYN RP11-403I13.9 CYP3A54P RP11-529O20.2 RP11-18B3.3 MTND4LP18 VEZF1P1 RP11-281O15.2 RP11-140I16.2 AC078899.1 RP11-502F1.2 AHCYP7 SLC25A41 RP11-20B24.3

Transcription factor: TFDP3 (transcription factor Dp family member 3)
